Disease: developmental and epileptic encephalopathy 1
Species: Mus musculus
Database: Alliance of Genome Resources disease annotations
Description: A developmental and epileptic encephalopathy characterized by X-linked recessive inheritance of frequent tonic seizures or spasms beginning in infancy that has material basis in mutation in the ARX gene on chromosome Xp21.
Identifier: DOID:0080468
Synonyms: DEE1; early infantile epileptic encephalopathy 1; EIEE1; infantile epileptic-dyskinetic encephalopathy; ISSX1; X-linked infantile spasms
Parent terms: is a early infantile epileptic encephalopathy; is a X-linked recessive disease; is a developmental and epileptic encephalopathy
Evidence codes: IEA electronic annotation

Associated genes (1):
- Arx (aristaless related homeobox): implicated via orthology, IEA based on ARX (Hsa), arxa (Dre)
